Organism: Rattus norvegicus
Source: Rat Genome Database Pathway Ontology annotations
Evidence codes: ISO sequence orthology

Genes annotated directly (2):
- Atp4a (ATPase H+/K+ transporting subunit alpha): ISO from SMPDB
- Atp4b (ATPase H+/K+ transporting subunit beta): ISO from SMPDB

Pathway: lansoprazole pharmacokinetics pathway
The pathway of processing - absorption, distribution, metabolism or elimination - of lansoprazole, a compound in the class of proton pump inhibitors pharmacologically related to omeprazole. Genetic variations can result in changes in the availability of the drug.
Identifier: PW:0001964
Parent terms: is a lansoprazole drug pathway
